Relations of Homo sapiens TUBA1A in curated interaction databases, through Pathway Commons (part 1 of 2)

TUBA1A interacts with A4GNT (BioGRID) [PMID 33961781]; AARSD1 (IntAct/BioGRID) [PMID 25036637]; ABHD14A (BioGRID) [PMID 33961781]; ABHD17A (BioGRID) [PMID 33961781]; ACE2 (BioGRID) [PMID 36584595]; ACOT11 (BioGRID) [PMID 33961781]; ACOT8 (IntAct/BioGRID) [PMID 29568061]; ACTB (IntAct) [PMID 15047060]; ACTL6B (BioGRID) [PMID 33961781]; ACTN1 (BioGRID) [PMID 18341635]; ADAM7 (BioGRID) [PMID 33961781]; ADAMTS4 (IntAct/BioGRID) [PMID 28514442, 33961781]; ADARB1 (BioGRID) [PMID 32433965]; ADD1 (IntAct) [PMID 27291054]; AFG3L2 (IntAct/BioGRID) [PMID 29568061]; AGK (BioGRID) [PMID 33961781]; AGO3 (IntAct/BioGRID) [PMID 19167051]; AGO4 (IntAct) [PMID 19167051]; AIFM1 (IntAct/BioGRID) [PMID 27291054, 33961781]; AIMP2 (BioGRID) [PMID 35546148]; AKAP8L (IntAct/BioGRID) [PMID 29568061]; AKT1 (BioGRID) [PMID 28628306]; ALDH1L2 (BioGRID) [PMID 26186194]; ALDH3B1 (BioGRID) [PMID 33961781]; ALDH3B2 (BioGRID) [PMID 33961781].
TUBA1A interacts with ALG1 (IntAct/BioGRID) [PMID 29568061]; ALKBH3 (BioGRID) [PMID 25944111]; ALPI (BioGRID) [PMID 33961781]; AMBRA1 (BioGRID) [PMID 25499913]; ANAPC4 (BioGRID) [PMID 29549242]; ANTXR1 (IntAct/BioGRID) [PMID 26186194, 28514442]; ANXA1 (IntAct) [PMID 15047060]; ANXA2 (IntAct) [PMID 15047060]; ANXA6 (IntAct) [PMID 15047060]; ANXA7 (IntAct/BioGRID) [PMID 21900206]; AP1M2 (BioGRID) [PMID 33961781]; AP2M1 (BioGRID) [PMID 19380743]; AP3M1 (IntAct/BioGRID) [PMID 29568061]; APBB2 (BioGRID) [PMID 26186194]; APEX1 (BioGRID) [PMID 28986522]; APP (IntAct) [PMID 30664241, 32814053]; AQP3 (BioGRID) [PMID 33961781]; ARAF (IntAct/BioGRID) [PMID 29568061]; ARF4 (IntAct/BioGRID) [PMID 29568061]; ARF5 (IntAct/BioGRID) [PMID 29568061]; ARF6 (IntAct/BioGRID) [PMID 29568061]; ARHGAP24 (BioGRID) [PMID 36168627]; ARL1 (IntAct/BioGRID) [PMID 29568061]; ARL3 (HPRD) [PMID 12417528]; ARL4C (BioGRID) [PMID 19409876].
TUBA1A interacts with ARMCX3 (BioGRID) [PMID 31536960]; ARRB2 (IntAct/BioGRID) [PMID 17620599]; ASB14 (BioGRID) [PMID 33961781]; ASCL2 (BioGRID) [PMID 12482968]; ATF1 (BioGRID) [PMID 25192599]; ATG7 (BioGRID) [PMID 33961781]; ATOH1 (BioGRID) [PMID 27542412]; ATP1B3 (IntAct/BioGRID) [PMID 29568061]; ATP5F1A (IntAct) [PMID 15047060]; ATP5F1B (BioGRID) [PMID 22939629]; ATP5F1C (IntAct/BioGRID) [PMID 29568061]; ATP6V1B2 (BioGRID) [PMID 22939629]; ATXN3 (BioGRID) [PMID 24685680]; AURKB (BioGRID) [PMID 23443559]; B3GALT4 (BioGRID) [PMID 33961781]; B3GNT3 (BioGRID) [PMID 33961781]; B4GALT1 (BioGRID) [PMID 7744867]; B4GALT2 (BioGRID) [PMID 33961781]; BACE1 (IntAct) [PMID 20354142]; BAG1 (BioGRID) [PMID 34428256]; BAG2 (IntAct/BioGRID) [PMID 27291054, 29568061, 33961781]; BAG5 (IntAct/BioGRID) [PMID 27291054, 29568061]; BAG6 (IntAct) [PMID 27291054]; BAGE2 (BioGRID) [PMID 33961781]; BCL2L14 (BioGRID) [PMID 30833792].
TUBA1A interacts with BCOR (BioGRID) [PMID 33468080]; BLVRA (IntAct/BioGRID) [PMID 29568061]; BRD7 (BioGRID) [PMID 30940648]; BRINP2 (BioGRID) [PMID 33961781]; BRINP3 (IntAct/BioGRID) [PMID 28514442, 33961781]; BSG (BioGRID) [PMID 28117675, 33961781]; BTF3 (BioGRID) [PMID 33644029]; BTG1 (IntAct/BioGRID) [PMID 21900206]; BTRC (BioGRID) [PMID 36199071]; C1QBP (BioGRID/HPRD) [PMID 14583623, 35831314]; C8orf33 (IntAct/BioGRID) [PMID 21900206]; C9orf163 (BioGRID) [PMID 33961781]; CA6 (BioGRID) [PMID 33961781]; CAD (IntAct/BioGRID) [PMID 27291054, 29568061]; CALU (IntAct/BioGRID) [PMID 29568061]; CAMSAP2 (IntAct/BioGRID) [PMID 29568061]; CAPN10 (BioGRID) [PMID 33961781]; CAPS (BioGRID) [PMID 33961781]; CAPSL (BioGRID) [PMID 33961781]; CAPZA1 (IntAct) [PMID 27291054]; CAPZB (IntAct) [PMID 27291054]; CASK (IntAct) [PMID 27291054]; CBL (BioGRID) [PMID 15878338]; CBX5 (IntAct) [PMID 19498464]; CCAR2 (IntAct/BioGRID) [PMID 26186194, 28514442].
TUBA1A interacts with CCNF (BioGRID) [PMID 36114006]; CCNJL (BioGRID) [PMID 26186194]; CCP110 (IntAct) [PMID 27291054]; CCT2 (IntAct/BioGRID) [PMID 27291054, 29568061, 34079125]; CCT3 (IntAct/BioGRID) [PMID 27291054, 29568061, 34079125]; CCT4 (IntAct/BioGRID) [PMID 27291054, 29568061, 34079125]; CCT5 (IntAct/BioGRID) [PMID 27291054, 29568061, 34079125]; CCT6A (IntAct/BioGRID) [PMID 27291054, 29568061, 34079125]; CCT6B (IntAct/BioGRID) [PMID 29568061, 34079125]; CCT7 (IntAct/BioGRID) [PMID 27291054, 29568061, 34079125]; CCT8 (IntAct/BioGRID) [PMID 27291054, 29568061, 34079125]; CD4 (IntAct) [PMID 15047060]; CD48 (BioGRID) [PMID 33961781]; CD74 (BioGRID) [PMID 30833792]; CD79B (IntAct/BioGRID) [PMID 28514442, 33961781]; CD81 (BioGRID) [PMID 23463506]; CDC20 (BioGRID) [PMID 23443559]; CDC73 (IntAct) [PMID 27291054]; CDHR4 (BioGRID) [PMID 33961781]; CDK13 (IntAct/BioGRID) [PMID 26186194, 28514442]; CDK20 (BioGRID) [PMID 33961781]; CDK9 (BioGRID) [PMID 26209609]; CDKN1A (IntAct/BioGRID) [PMID 21900206, 23443559]; CDKN2A (IntAct/BioGRID) [PMID 17955473]; CDRT15P3 (BioGRID) [PMID 33961781].
TUBA1A interacts with CELA3A (BioGRID) [PMID 33961781]; CENPJ (IntAct/BioGRID) [PMID 27291054, 29568061]; CEP170 (IntAct) [PMID 27291054]; CEP170B (IntAct) [PMID 27291054]; CEP20 (BioGRID) [PMID 28694353]; CEP250 (BioGRID) [PMID 23443559]; CEP290 (IntAct) [PMID 27291054]; CEP41 (IntAct/BioGRID) [PMID 29568061]; CEP44 (BioGRID) [PMID 32060285]; CEP85L (IntAct) [PMID 27291054]; CEP97 (IntAct) [PMID 27291054]; CFAP119 (BioGRID) [PMID 33961781]; CHAMP1 (IntAct/BioGRID) [PMID 29568061]; CHD3 (BioGRID) [PMID 28977666]; CHD4 (BioGRID) [PMID 28977666]; CHRM4 (IntAct/BioGRID) [PMID 28514442]; CIAO2A (BioGRID) [PMID 33961781]; CIT (BioGRID) [PMID 31586073]; CKAP2 (BioGRID) [PMID 34079125]; CKAP5 (IntAct) [PMID 27291054]; CLASP1 (IntAct) [PMID 27291054]; CLASP2 (IntAct) [PMID 27291054]; CLEC2B (BioGRID) [PMID 33961781]; CLEC2D (BioGRID) [PMID 33961781]; CLEC4C (BioGRID) [PMID 33961781].
TUBA1A interacts with CLIP1 (IntAct/DIP/BioGRID) [PMID 16455083, 17563362]; CLIP2 (IntAct) [PMID 27291054]; CNP (IntAct/BioGRID/HPRD) [PMID 11842207, 29568061]; COIL (BioGRID) [PMID 34079125]; COMMD4 (BioGRID) [PMID 33961781]; COMMD5 (BioGRID) [PMID 33961781]; COMTD1 (BioGRID) [PMID 33961781]; COPS2 (BioGRID) [PMID 35831314]; CPEB2 (BioGRID) [PMID 22157746]; CRK (BioGRID) [PMID 19380743]; CRMP1 (IntAct/BioGRID) [PMID 29568061]; CRYBB3 (BioGRID) [PMID 33961781]; CSNK1A1 (IntAct) [PMID 27291054]; CST11 (BioGRID) [PMID 33961781]; CTAG1A (BioGRID) [PMID 33961781]; CTAG1B (BioGRID) [PMID 33961781]; CTBP1 (IntAct) [PMID 31041561]; CTDSP1 (IntAct/BioGRID) [PMID 26186194, 28514442, 33961781]; CTDSP2 (BioGRID) [PMID 33961781]; CTNNA1 (IntAct) [PMID 27291054]; CTNNB1 (BioGRID) [PMID 15492215]; CTNND1 (IntAct) [PMID 27291054]; CTSG (BioGRID) [PMID 33961781]; CUL1 (IntAct) [PMID 27291054]; CUL3 (IntAct/BioGRID) [PMID 21145461].
TUBA1A interacts with CXCR1 (IntAct/BioGRID) [PMID 21988832]; CYLD (IntAct/BioGRID) [PMID 18222923, 19893491]; D2HGDH (BioGRID) [PMID 33961781]; DAG1 (BioGRID) [PMID 18341635]; DCAF7 (IntAct) [PMID 27291054]; DCPS (BioGRID) [PMID 29478914]; DDB1 (IntAct) [PMID 27291054]; DDRGK1 (BioGRID) [PMID 32807901]; DDX39A (BioGRID) [PMID 26186194]; DDX39B (BioGRID) [PMID 32989256]; DDX3X (IntAct) [PMID 15047060]; DDX5 (IntAct) [PMID 15047060]; DFFA (BioGRID) [PMID 22863883]; DHDH (BioGRID) [PMID 33961781]; DHFR (BioGRID) [PMID 33961781]; DHFR2 (BioGRID) [PMID 33961781]; DHRS2 (IntAct) [PMID 15047060]; DHX9 (IntAct) [PMID 27291054]; DISC1 (IntAct) [PMID 31413325]; DLG1 (IntAct) [PMID 27291054]; DNAH12 (BioGRID) [PMID 33961781]; DNAJA1 (IntAct/BioGRID) [PMID 27291054, 29568061, 35271311]; DNAJA2 (IntAct/BioGRID) [PMID 27291054, 29568061]; DNAJA3 (IntAct/BioGRID) [PMID 27291054, 29568061]; DNAJA4 (IntAct/BioGRID) [PMID 25036637].
TUBA1A interacts with DNAJB1 (IntAct) [PMID 27291054]; DNAJB11 (IntAct/BioGRID) [PMID 26186194, 27291054, 28514442, 29568061, 33961781]; DNAJB2 (BioGRID) [PMID 33961781]; DNAJB4 (IntAct) [PMID 27291054]; DNAJB6 (IntAct/BioGRID) [PMID 27291054, 29568061]; DNAJC16 (IntAct) [PMID 27291054]; DNAJC7 (IntAct) [PMID 27291054]; DNASE2B (BioGRID) [PMID 26186194]; DNMBP (BioGRID) [PMID 14506234]; DPM1 (IntAct/BioGRID) [PMID 29568061]; DPYSL2 (IntAct/BioGRID) [PMID 29568061]; DPYSL3 (IntAct/BioGRID) [PMID 29568061]; DPYSL4 (IntAct/BioGRID) [PMID 29568061]; DPYSL5 (IntAct/BioGRID) [PMID 29568061]; DSG2 (IntAct) [PMID 27291054]; DSP (IntAct) [PMID 27291054]; DTNA (BioGRID) [PMID 20111909]; DUSP23 (IntAct/BioGRID) [PMID 21900206]; ECPAS (BioGRID) [PMID 20682791]; ECT2 (BioGRID) [PMID 25486481, 32929379]; EDN3 (BioGRID) [PMID 33961781]; EEF1AKMT3 (BioGRID) [PMID 33961781]; EEF1B2 (IntAct) [PMID 15047060]; EEF2 (IntAct) [PMID 27291054]; EFNA2 (BioGRID) [PMID 33961781].
TUBA1A interacts with EFTUD2 (BioGRID) [PMID 28515276]; EGFR (IntAct/BioGRID/HPRD) [PMID 15657067, 16799092, 24189400, 24658140, 25402006, 31980649]; EIF2S2 (IntAct/BioGRID) [PMID 29568061]; EIF3B (IntAct) [PMID 15047060]; EIF3C (IntAct) [PMID 15047060]; EIF3D (IntAct) [PMID 15047060]; EIF3E (IntAct) [PMID 15047060]; EIF3F (BioGRID) [PMID 31527668]; EIF3I (IntAct) [PMID 15047060]; EIF3K (IntAct) [PMID 15047060]; EIF3M (IntAct) [PMID 15047060]; EIF4A2 (IntAct) [PMID 15047060]; EIF4ENIF1 (BioGRID) [PMID 34133714]; ELAVL1 (IntAct) [PMID 27291054]; ELMO3 (BioGRID) [PMID 33961781]; ELP1 (IntAct) [PMID 27291054]; EMD (IntAct/BioGRID) [PMID 27291054, 29568061, 34079125]; EML1 (BioGRID) [PMID 25740311]; ENDOV (BioGRID) [PMID 33961781]; ENO1 (IntAct/BioGRID) [PMID 11444863, 15047060]; EPB41L2 (IntAct) [PMID 27291054]; EPB41L3 (IntAct) [PMID 27291054]; EPHA7 (BioGRID) [PMID 33961781]; ERLIN2 (BioGRID) [PMID 26186194]; ERRFI1 (IntAct/BioGRID) [PMID 24189400].
TUBA1A interacts with ESR1 (BioGRID) [PMID 15556606]; ESYT2 (IntAct/BioGRID) [PMID 29568061]; EZH2 (BioGRID) [PMID 36517590]; F12 (BioGRID) [PMID 33961781]; F9 (IntAct/BioGRID) [PMID 28514442]; FAF2 (IntAct/BioGRID) [PMID 22119785]; FAM110C (BioGRID) [PMID 19698782]; FAM167A (BioGRID) [PMID 33961781]; FAM174A (BioGRID) [PMID 33961781]; FAM187B (IntAct/BioGRID) [PMID 26186194, 28514442, 33961781]; FAM43A (BioGRID) [PMID 33961781]; FAM83D (IntAct) [PMID 27291054]; FAM83F (BioGRID) [PMID 33961781]; FAR1 (IntAct/BioGRID) [PMID 29568061]; FARSB (IntAct) [PMID 15047060]; FASN (IntAct) [PMID 27291054]; FBL (HPRD) [PMID 14583623]; FBXL9P (BioGRID) [PMID 33961781]; FBXO6 (BioGRID) [PMID 22268729]; FBXW5 (BioGRID) [PMID 33961781]; FCGR3B (BioGRID) [PMID 26186194, 33961781]; FGD5 (BioGRID) [PMID 33762435]; FKBP5 (IntAct/BioGRID) [PMID 25036637]; FLNA (IntAct) [PMID 27291054]; FLNB (IntAct) [PMID 27291054].
TUBA1A interacts with FLNC (IntAct) [PMID 27291054]; FOXD4 (BioGRID) [PMID 33961781]; FOXRED2 (BioGRID) [PMID 33961781]; FUS (BioGRID) [PMID 25192599]; GABRA1 (BioGRID) [PMID 36030824]; GALNT12 (BioGRID) [PMID 33961781]; GAN (BioGRID) [PMID 26460568]; GAPDH (IntAct/BioGRID) [PMID 15047060, 22863883]; GATD1 (IntAct/BioGRID) [PMID 28514442]; GCC2 (IntAct) [PMID 27291054]; GEMIN7 (IntAct/BioGRID) [PMID 21900206]; GET4 (BioGRID) [PMID 33961781]; GLDC (BioGRID) [PMID 34244482]; GLMP (IntAct/BioGRID) [PMID 28514442, 33961781]; GLS (IntAct/BioGRID) [PMID 29568061]; GML (IntAct/BioGRID) [PMID 28514442, 33961781]; GNAI1 (IntAct) [PMID 27291054]; GNAI2 (IntAct) [PMID 15047060]; GNAI3 (IntAct) [PMID 27291054]; GP9 (BioGRID) [PMID 33961781]; GPR182 (BioGRID) [PMID 33961781]; GPR45 (BioGRID) [PMID 33961781]; GRIP1 (IntAct/BioGRID) [PMID 29568061]; GRM7 (HPRD) [PMID 11953448]; GSK3B (IntAct/BioGRID) [PMID 21900206, 30711629].
TUBA1A interacts with GTSE1 (BioGRID) [PMID 34079125]; GZMB (BioGRID) [PMID 17283187]; GZMH (BioGRID) [PMID 33961781]; H2BC10 (IntAct) [PMID 15047060]; H2BC4 (IntAct) [PMID 15047060]; H2BC6 (IntAct) [PMID 15047060]; H2BC7 (IntAct) [PMID 15047060]; H2BC8 (IntAct) [PMID 15047060]; H4C1 (BioGRID) [PMID 30804502]; H4C11 (BioGRID) [PMID 30804502]; H4C12 (BioGRID) [PMID 30804502]; H4C13 (BioGRID) [PMID 30804502]; H4C14 (BioGRID) [PMID 30804502]; H4C15 (BioGRID) [PMID 30804502]; H4C16 (BioGRID) [PMID 30804502]; H4C2 (BioGRID) [PMID 30804502]; H4C3 (BioGRID) [PMID 30804502]; H4C4 (BioGRID) [PMID 30804502]; H4C5 (BioGRID) [PMID 30804502]; H4C6 (BioGRID) [PMID 30804502]; H4C8 (BioGRID) [PMID 30804502]; H4C9 (BioGRID) [PMID 30804502]; HADHA (IntAct/BioGRID) [PMID 29568061]; HAUS1 (BioGRID) [PMID 23443559]; HAUS3 (IntAct/BioGRID) [PMID 29568061].
TUBA1A interacts with HAX1 (IntAct/BioGRID) [PMID 27291054, 29568061, 33961781]; HCST (BioGRID) [PMID 33961781]; HDAC3 (BioGRID) [PMID 22939629]; HDAC5 (BioGRID) [PMID 21081666]; HDAC6 (IntAct/BioGRID) [PMID 12024216, 12486003, 12606581, 19344692, 19893491, 19961433 and 2 more]; HES6 (BioGRID) [PMID 33961781]; HEXIM1 (BioGRID) [PMID 29845934]; HEY1 (BioGRID) [PMID 27129302, 33961781]; HIF1A (BioGRID) [PMID 22367210]; HIGD1A (IntAct/BioGRID) [PMID 29568061]; HK1 (IntAct) [PMID 27291054]; HLA-B (BioGRID) [PMID 33961781]; HLA-C (BioGRID) [PMID 33961781]; HLA-DMB (BioGRID) [PMID 33961781]; HLA-DQB1 (BioGRID) [PMID 33961781]; HLA-DRB1 (BioGRID) [PMID 33961781]; HLA-DRB3 (BioGRID) [PMID 33961781]; HLA-DRB5 (BioGRID) [PMID 33961781]; HLA-H (IntAct/BioGRID) [PMID 29568061]; HLTF (IntAct) [PMID 27291054]; HMMR (IntAct/BioGRID) [PMID 27291054, 34079125]; HNRNPA1 (IntAct) [PMID 15047060, 27291054]; HNRNPA2B1 (IntAct) [PMID 15047060, 27291054]; HNRNPA3 (IntAct) [PMID 27291054]; HNRNPAB (IntAct) [PMID 27291054].
TUBA1A interacts with HNRNPC (IntAct) [PMID 27291054]; HNRNPD (IntAct) [PMID 15047060]; HNRNPF (BioGRID) [PMID 35831314]; HNRNPH1 (IntAct) [PMID 15047060, 27291054]; HNRNPL (IntAct) [PMID 27291054]; HNRNPU (IntAct) [PMID 27291054]; HOXB1 (BioGRID) [PMID 33961781]; HSD17B12 (IntAct/BioGRID) [PMID 29568061]; HSD17B4 (IntAct/BioGRID) [PMID 29568061]; HSP90AA1 (IntAct/BioGRID) [PMID 12621024, 15047060, 21360678, 27291054]; HSP90AB1 (IntAct/BioGRID) [PMID 15047060, 25036637, 27291054]; HSPA1L (IntAct) [PMID 27291054]; HSPA2 (IntAct) [PMID 27291054]; HSPA5 (BioGRID) [PMID 36042349]; HSPA6 (IntAct) [PMID 27291054]; HSPA8 (IntAct/BioGRID) [PMID 15047060, 25036637, 25864199, 27684187]; HSPA9 (IntAct) [PMID 27291054]; HSPB1 (IntAct) [PMID 27291054]; HSPB8 (BioGRID) [PMID 33961781]; HSPBP1 (IntAct) [PMID 27291054]; HSPD1 (IntAct) [PMID 15047060, 27291054]; HSPH1 (IntAct) [PMID 27291054]; HTRA2 (BioGRID) [PMID 17266347]; HTT (IntAct/BioGRID) [PMID 12417652, 32814053]; HUS1B (BioGRID) [PMID 33961781].
TUBA1A interacts with HYOU1 (IntAct/BioGRID) [PMID 29568061]; ICAM1 (BioGRID) [PMID 33961781]; ICAM2 (BioGRID) [PMID 33961781]; IFNE (BioGRID) [PMID 22565157]; IFT56 (BioGRID) [PMID 33961781]; IGHM (BioGRID) [PMID 33961781]; IGSF8 (BioGRID) [PMID 23463506]; IKBKG (IntAct) [PMID 14743216]; IL12RB1 (BioGRID) [PMID 26186194, 33961781]; IL2RB (BioGRID) [PMID 20816854]; INAVA (BioGRID) [PMID 33961781]; INF2 (BioGRID) [PMID 33961781]; INO80 (BioGRID) [PMID 22133677]; INSL5 (IntAct/BioGRID) [PMID 28514442]; INSYN2A (IntAct/BioGRID) [PMID 28514442, 33961781]; IQCB1 (IntAct/BioGRID) [PMID 21565611]; IQCF2 (BioGRID) [PMID 33961781]; IRS4 (IntAct/BioGRID) [PMID 25036637, 27291054, 29568061]; ISLR (BioGRID) [PMID 26186194, 33961781]; ITFG1 (BioGRID) [PMID 25437307]; ITGAD (BioGRID) [PMID 33961781]; ITGB1 (BioGRID) [PMID 18341635]; ITLN1 (BioGRID) [PMID 33961781]; JMJD4 (IntAct/BioGRID) [PMID 24981860]; JPT1 (IntAct/BioGRID) [PMID 29568061].
TUBA1A interacts with JUN (IntAct) [PMID 20195357, 25609649]; JUP (IntAct) [PMID 27291054]; KATNA1 (IntAct) [PMID 26929214]; KATNAL1 (IntAct) [PMID 26929214]; KATNAL2 (IntAct) [PMID 26929214]; KATNB1 (IntAct) [PMID 26929214]; KATNBL1 (IntAct) [PMID 26929214]; KATNIP (IntAct) [PMID 26714646]; KCTD13 (BioGRID) [PMID 33961781]; KCTD15 (BioGRID) [PMID 29665387]; KCTD9 (BioGRID) [PMID 36055981]; KEL (IntAct/BioGRID) [PMID 21900206]; KIF14 (IntAct) [PMID 27291054]; KIF2A (IntAct) [PMID 27291054]; KIF4A (IntAct) [PMID 27291054]; KIF5B (IntAct/BioGRID) [PMID 26496610]; KLHL14 (BioGRID) [PMID 33961781]; KLK11 (IntAct/BioGRID) [PMID 26186194, 28514442, 33961781]; KLK15 (BioGRID) [PMID 33961781]; KLK5 (IntAct/BioGRID) [PMID 26186194, 28514442, 33961781]; KLRB1 (BioGRID) [PMID 33961781]; KLRD1 (BioGRID) [PMID 33961781]; KPNA1 (BioGRID) [PMID 22367210]; KPNB1 (IntAct/BioGRID) [PMID 15047060, 21278340, 27291054]; KRT17 (IntAct) [PMID 27291054].
TUBA1A interacts with LAGE3 (BioGRID) [PMID 33961781]; LAMP3 (BioGRID) [PMID 33961781]; LAMTOR4 (BioGRID) [PMID 33961781]; LARP7 (BioGRID) [PMID 29845934]; LBR (IntAct/BioGRID) [PMID 29568061]; LCK (IntAct) [PMID 15047060]; LCMT2 (BioGRID) [PMID 33961781]; LDHA (IntAct) [PMID 27291054]; LDHB (IntAct) [PMID 27291054]; LGALS2 (IntAct) [PMID 15129282]; LGALS3BP (BioGRID) [PMID 23443559]; LILRA5 (BioGRID) [PMID 33961781]; LIN28A (IntAct) [PMID 34816099]; LIN7C (IntAct) [PMID 27291054]; LINC00624 (BioGRID) [PMID 36252997]; LINC01554 (BioGRID) [PMID 30809309]; LIPH (BioGRID) [PMID 26186194]; LLCFC1 (BioGRID) [PMID 33961781]; LRP1 (IntAct/BioGRID) [PMID 28514442, 33961781]; LRPPRC (IntAct) [PMID 15047060]; LRRC25 (BioGRID) [PMID 33961781]; LRRC31 (BioGRID) [PMID 33005030]; LRRFIP1 (BioGRID) [PMID 35831314]; LRRK2 (IntAct/BioGRID) [PMID 21159966, 22303461, 24275654, 24725412]; LRRN4CL (BioGRID) [PMID 33961781].
TUBA1A interacts with LTA (IntAct/BioGRID) [PMID 15129282, 33961781]; LY86 (BioGRID) [PMID 33961781]; LYN (IntAct) [PMID 27291054]; LYPD1 (IntAct/BioGRID) [PMID 28514442, 33961781]; LYZL2 (BioGRID) [PMID 33961781]; MAGED1 (IntAct) [PMID 27291054]; MAGED2 (BioGRID) [PMID 23443559]; MAGT1 (IntAct/BioGRID) [PMID 29568061, 33961781]; MAIP1 (IntAct) [PMID 27291054]; MAP2 (BioGRID) [PMID 2777757, 7591286, 18341635]; MAP2K2 (BioGRID) [PMID 33961781]; MAP3K1 (IntAct) [PMID 14743216]; MAP3K3 (IntAct) [PMID 14743216]; MAP7 (IntAct/BioGRID) [PMID 27291054, 34079125]; MAP7D1 (IntAct) [PMID 27291054]; MAP7D2 (BioGRID) [PMID 34079125]; MAP7D3 (IntAct/BioGRID) [PMID 24614595, 27291054, 34079125]; MAPK6 (IntAct/BioGRID) [PMID 21900206]; MAPRE1 (BioGRID) [PMID 16455083]; MAPRE2 (BioGRID) [PMID 34079125]; MAPT (IntAct/BioGRID) [PMID 21339331, 22565157, 30274285, 35063084, 36634849]; MARK4 (IntAct/BioGRID) [PMID 14594945]; MAT2A (BioGRID) [PMID 22863883]; MAT2B (BioGRID) [PMID 22863883]; MATR3 (IntAct) [PMID 27291054].
TUBA1A interacts with MAX (IntAct/BioGRID) [PMID 20195357]; MCM2 (BioGRID) [PMID 25963833]; MDK (BioGRID) [PMID 10772929]; MECOM (BioGRID) [PMID 30462309]; MED23 (IntAct/BioGRID) [PMID 25281560]; MEPCE (BioGRID) [PMID 29845934]; MFSD4A (BioGRID) [PMID 33961781]; MGARP (BioGRID) [PMID 33961781]; MIB1 (BioGRID) [PMID 31462741]; MIOX (BioGRID) [PMID 33961781]; MLF2 (IntAct/BioGRID) [PMID 29568061]; MLLT11 (BioGRID) [PMID 34079125]; MLST8 (BioGRID) [PMID 26186194, 33961781]; MME (IntAct) [PMID 15047060]; MOGS (IntAct) [PMID 27291054]; MORF4L1 (BioGRID) [PMID 17573780]; MORF4L2 (BioGRID) [PMID 17573780]; MRGBP (BioGRID) [PMID 17573780]; MRPS12 (IntAct/BioGRID) [PMID 29568061]; MTUS1 (BioGRID) [PMID 34079125]; MX1 (BioGRID) [PMID 25447205]; MYC (BioGRID/HPRD) [PMID 7651436, 20691906, 35013218]; MYCN (BioGRID) [PMID 35013218]; MYL12A (IntAct) [PMID 15047060]; MYL6 (IntAct) [PMID 15047060].
TUBA1A interacts with MYO10 (IntAct) [PMID 21642953]; MYO1B (IntAct) [PMID 27291054]; MYO1C (IntAct) [PMID 27291054]; MYO1D (IntAct) [PMID 27291054]; NAA30 (BioGRID) [PMID 33961781]; NAAA (BioGRID) [PMID 26186194, 33961781]; NACA (IntAct) [PMID 27291054]; NAGS (BioGRID) [PMID 33961781]; NANOG (BioGRID) [PMID 26687479]; NBEAL2 (IntAct) [PMID 29187380]; NCK1 (IntAct/BioGRID) [PMID 17868192]; NCL (IntAct) [PMID 15047060]; NCOA6 (BioGRID) [PMID 12482968]; NDC80 (BioGRID) [PMID 34079125]; NDEL1 (BioGRID) [PMID 14970193]; NEK4 (IntAct/BioGRID) [PMID 25798074]; NEK8 (IntAct/BioGRID) [PMID 26638075]; NFATC1 (BioGRID) [PMID 21278340]; NFATC2 (BioGRID) [PMID 21278340]; NFKB1 (IntAct) [PMID 25609649]; NFKB2 (IntAct) [PMID 14743216]; NFKBIA (IntAct) [PMID 14743216]; NFKBIB (IntAct) [PMID 14743216]; NFXL1 (IntAct/BioGRID) [PMID 29568061]; NGB (BioGRID) [PMID 31405213].